Organism: Caenorhabditis elegans
Source: Alliance of Genome Resources curated wild-type expression

Genes expressed here (65):
- ceh-100 (Homeobox domain-containing protein): (L4 larva Ce, expression assay) PMID:32814896
- glr-5 (GLutamate Receptor family (AMPA)): (Nematoda Life Stage, in situ reporter) PMID:11222641
- grld-1 (RRM domain-containing protein): (Nematoda Life Stage, in situ reporter) PMID:21037582
- frpr-4 (G-protein coupled receptors family 1 profile domain-containing protein): (Nematoda Life Stage, in situ reporter) PMID:26571132
- ceh-48 (One cut domain family member): (L4 larva Ce, in situ reporter) PMID:32814896
- ace-2 (Carboxylic ester hydrolase): (Nematoda Life Stage, in situ reporter) PMID:26705699
- ceh-82 (Homeobox domain-containing protein): (L4 larva Ce, in situ reporter) PMID:32814896
- glr-4 (GLutamate Receptor family (AMPA)): (Nematoda Life Stage, in situ reporter) PMID:33378642
- ceh-8 (Homeobox domain-containing protein;Homeobox protein ceh-8): (L4 larva Ce, expression assay) PMID:32814896
- ceh-89 (Homeodomain-only protein): (L4 larva Ce, expression assay) PMID:32814896
- ceh-30 (Homeobox protein ceh-30): (L4 larva Ce, in situ reporter) PMID:32814896
- add-1 (Adducin-related protein 1;Class II aldolase/adducin N-terminal domain-containing protein): (Nematoda Life Stage, in situ reporter) PMID:22307086
- unc-17 (Vesicular acetylcholine transporter unc-17): (Nematoda Life Stage, in situ reporter) PMID:26705699
- lgc-54 (Ligand-Gated ion Channel): (Nematoda Life Stage, in situ reporter) PMID:34388373
- rig-6 (Contactin rig-6): (Nematoda Life Stage, in situ reporter) PMID:19341471
- tax-6 (Serine/threonine-protein phosphatase 2B catalytic subunit): (Nematoda Life Stage, in situ reporter) PMID:11879652
- ser-1 (G-protein coupled receptors family 1 profile domain-containing protein): (Nematoda Life Stage, in situ reporter) PMID:27151641
- lin-41 (Protein lin-41): (Nematoda Life Stage, expression assay) PMID:35622497
- ocr-2 (Ion transport domain-containing protein): (Nematoda Life Stage, in situ reporter) PMID:33378642
- crh-1 (CREB homolog crh-1): (Nematoda Life Stage, in situ reporter) PMID:31413073
- glr-2 (Glutamate receptor 2): (Nematoda Life Stage, in situ reporter) PMID:33378642; (Nematoda Life Stage, in situ reporter) PMID:15371514; 1 more
- ceh-38 (Homeobox protein ceh-38;One cut domain family member): (L4 larva Ce, in situ reporter) PMID:32814896
- rig-1 (neuRonal IGCAM): (Nematoda Life Stage, in situ reporter) PMID:19341471
- grk-2 (G protein-coupled receptor kinase 2): (Nematoda Life Stage, in situ reporter) PMID:28968387
- magi-1 (Guanylate kinase;Membrane-associated guanylate kinase, WW and PDZ domain-containing protein 2;PDZ domain-containing protein): (Nematoda Life Stage, in situ reporter) PMID:19551147
- srab-24 (G_PROTEIN_RECEP_F1_2 domain-containing protein): (Nematoda Life Stage, in situ reporter) PMID:29293491
- ceh-41 (Homeobox domain-containing protein): (L4 larva Ce, in situ reporter) PMID:32814896
- ncs-1 (Neuronal calcium sensor 1): (Nematoda Life Stage, in situ reporter) PMID:28143932
- nsy-7 (Transcription factor nsy-7): (L4 larva Ce, in situ reporter) PMID:32814896
- cho-1 (High-affinity choline transporter 1): (Nematoda Life Stage, in situ reporter) PMID:26705699
- wrk-1 (Ig-like domain-containing protein): (Nematoda Life Stage, in situ reporter) PMID:19341471
- glr-1 (Glutamate receptor 1): (Nematoda Life Stage, in situ reporter) PMID:33378642; (Nematoda Life Stage, in situ reporter) PMID:11222641; 1 more
- ceh-44 (Homeobox protein cut-like ceh-44): (L4 larva Ce, expression assay) PMID:32814896
- gab-1 (Gamma-aminobutyric acid receptor subunit beta): (Nematoda Life Stage, in situ reporter) PMID:27740909
- kel-8 (BACK domain-containing protein;BTB domain-containing protein;Kelch-like protein 8): (Nematoda Life Stage, in situ reporter) PMID:16394099
- ceh-21 (Homeobox protein ceh-21): (L4 larva Ce, in situ reporter) PMID:32814896
- lin-11 (Protein lin-11): (Nematoda Life Stage, in situ reporter) PMID:11546744; (L4 larva Ce, expression assay) PMID:32814896
- inx-19 (Innexin-19): (Nematoda Life Stage, in situ reporter) PMID:33378642
- zfh-2 (Zinc Finger and Homeobox;Zinc finger homeobox protein 4;Zinc finger protein): (L4 larva Ce, expression assay) PMID:32814896
- twk-40 (Potassium channel domain-containing protein): (Nematoda Life Stage, in situ reporter) PMID:35482723
- tor-2 (Torsin): (Nematoda Life Stage, in situ reporter) PMID:15829632
- ceh-58 (Homeobox domain-containing protein): (L4 larva Ce, expression assay) PMID:32814896
- ceh-74 (Homeobox domain-containing protein): (L4 larva Ce, in situ reporter) PMID:32814896
- got-1.2 (Aspartate aminotransferase, cytoplasmic): (Nematoda Life Stage, in situ reporter) PMID:29649217
- exc-7 (RRM domain-containing protein): (newly molted young adult hermaphrodite Ce, expression assay) PMID:32550450
- ceh-88 (Homeobox domain-containing protein): (L4 larva Ce, in situ reporter) PMID:32814896
- flp-1 (SQPNFLRF-amide): (Nematoda Life Stage, in situ reporter) PMID:9733518; (Nematoda Life Stage, in situ reporter) PMID:15236235
- zag-1 (Zinc finger E-box-binding homeobox protein zag-1): (Nematoda Life Stage, in situ reporter) PMID:30291162; (L4 larva Ce, in situ reporter) PMID:32814896
- cam-1 (Tyrosine-protein kinase receptor cam-1): (Nematoda Life Stage, in situ reporter) PMID:10556063
- unc-3 (Transcription factor unc-3): (Nematoda Life Stage, in situ reporter) PMID:26705699
- frpr-16 (G-protein coupled receptors family 1 profile domain-containing protein): (Nematoda Life Stage, in situ reporter) PMID:34465863
- nmr-1 (LITAF domain-containing protein): (Nematoda Life Stage, in situ reporter) PMID:11545720; (Nematoda Life Stage, in situ reporter) PMID:11222641; 1 more
- ast-1 (Transcription factor ast-1): (Nematoda Life Stage, in situ reporter) PMID:16584723
- nmr-2 (Ionotropic glutamate receptor C-terminal domain-containing protein;PBPe domain-containing protein): (Nematoda Life Stage, in situ reporter) PMID:11222641
- msi-1 (RNA-binding protein Musashi homolog 1): (Nematoda Life Stage, in situ reporter) PMID:24630719
- acr-2 (Acetylcholine receptor subunit beta-type acr-2): (Nematoda Life Stage, in situ reporter) PMID:33378642
- ubr-1 (E3 ubiquitin-protein ligase ubr-1): (Nematoda Life Stage, in situ reporter) PMID:29649217
- acc-1 (Acetylcholine-gated chloride channel subunit acc-1;Ligand-gated ion channel 50): (Nematoda Life Stage, in situ reporter) PMID:26705699
- unc-42 (Homeobox protein unc-42): (Nematoda Life Stage, immunohistochemistry) PMID:10207148; (L4 larva Ce, expression assay) PMID:32814896; 2 more
- unc-80 (Protein unc-80): (Nematoda Life Stage, in situ reporter) PMID:35482723
- fax-1 (Nuclear hormone receptor family member fax-1): (Nematoda Life Stage, immunohistochemistry) PMID:16183052
- dop-3 (Dopamine receptor 3): (Nematoda Life Stage, in situ reporter) PMID:33378642
- ceh-39 (Homeobox protein ceh-39): (L4 larva Ce, in situ reporter) PMID:32814896
- twk-2 (Potassium channel domain-containing protein): (Nematoda Life Stage, in situ reporter) PMID:35482723
- ncam-1 (NCAM (neural cell adhesion molecule) homolog): (Nematoda Life Stage, in situ reporter) PMID:19341471

Structure: AVER
Ventral cord interneuron, like AVD but outputs restricted to anterior cord.
Identifier: WBbt:0003863
Parent terms: is a lateral ganglion right neuron; is a head neuron; is a AVE; is a embryonic cell
